fatty acid binding
Escherichia coli K-12, Gene Ontology annotations

Binding to a fatty acid, an aliphatic monocarboxylic acids liberated from naturally occurring fats and oils by hydrolysis.

Identifier: GO:0005504
Parent terms: is a lipid binding; is a monocarboxylic acid binding
Child terms with annotated genes: lipoic acid binding (2); long-chain fatty acid binding (1)
Aspect: molecular function
Evidence codes: IDA direct assay; IMP mutant phenotype

Genes annotated directly (2):
- fadD (long-chain-fatty-acid--CoA ligase): enables, IMP PMID:9030548
- hmp (nitric oxide dioxygenase): enables, IDA PMID:12741837

Further genes annotated to more specific terms (2):
aceF sucB
